# MTA3 (metastasis associated 1 family member 3)

Organism: Homo sapiens
Source: TransmiR v3, ChIP-seq

Level 1: binding at a predicted promoter (76):
hsa-mir-3155a hsa-mir-150 hsa-mir-92b hsa-mir-3927 hsa-mir-3660 hsa-mir-1225 hsa-mir-7-3 hsa-mir-4793 hsa-mir-10396a hsa-mir-6770-2 hsa-mir-1271 hsa-mir-10396b hsa-mir-6740 hsa-mir-4757 hsa-mir-4761 hsa-mir-146b hsa-mir-6077 hsa-mir-4632 hsa-mir-6798 hsa-mir-6724-4 hsa-mir-4263 hsa-mir-492 hsa-mir-564 hsa-mir-4507 hsa-mir-4539
hsa-mir-3198-2 hsa-mir-6832 hsa-mir-12136 hsa-mir-3648-1 hsa-mir-4496 hsa-mir-3183 hsa-mir-10395 hsa-mir-5188 hsa-mir-5004 hsa-mir-1233-1 hsa-mir-12119 hsa-mir-3681 hsa-mir-6859-1 hsa-mir-4493 hsa-mir-10401 hsa-mir-10393 hsa-mir-4538 hsa-mir-1302-10 hsa-mir-671 hsa-mir-3143 hsa-mir-6724-3 hsa-mir-8072 hsa-mir-1296 hsa-mir-4738 hsa-mir-3180-5
hsa-mir-3609 hsa-mir-3679 hsa-mir-649 hsa-mir-4667 hsa-mir-4477b hsa-mir-4265 hsa-mir-151a hsa-mir-4754 hsa-mir-6724-1 hsa-mir-3648-2 hsa-mir-4537 hsa-mir-548s hsa-mir-570 hsa-mir-5087 hsa-mir-3190 hsa-mir-3941 hsa-mir-4999 hsa-mir-3180-2 hsa-mir-4511 hsa-mir-6724-2 hsa-mir-6516 hsa-mir-3675 hsa-mir-6511a-2 hsa-mir-10394 hsa-mir-7846
hsa-mir-4706

Level 2: binding at a promoter supported by high-throughput data (121):
hsa-mir-3605, hsa-mir-581, hsa-mir-548d-1, hsa-mir-6508, hsa-mir-6806, hsa-mir-6805, hsa-mir-6804, hsa-mir-30e, hsa-mir-7111, hsa-mir-6884, hsa-mir-3910-2, hsa-mir-3130-2, hsa-mir-1236, hsa-mir-3611, hsa-mir-4748, hsa-mir-4653, hsa-mir-6748, hsa-mir-4467, hsa-mir-5094, hsa-mir-762, hsa-mir-130b, hsa-mir-6835, hsa-mir-146a, hsa-mir-6848, hsa-mir-4448,
hsa-mir-6797, hsa-mir-3193, hsa-mir-30c-1, hsa-mir-6501, hsa-mir-3121, hsa-mir-612, hsa-mir-6511b-1, hsa-mir-5009, hsa-mir-301b, hsa-mir-5706, hsa-mir-4651, hsa-mir-3618, hsa-mir-937, hsa-mir-4512, hsa-mir-6840, hsa-mir-1278, hsa-mir-3940, hsa-mir-636, hsa-mir-5047, hsa-mir-6802, hsa-mir-3651, hsa-mir-7847, hsa-mir-324, hsa-mir-6739, hsa-mir-6515,
hsa-mir-4459, hsa-mir-1226, hsa-mir-562, hsa-mir-3912, hsa-mir-591, hsa-mir-6793, hsa-mir-5695, hsa-mir-4308, hsa-mir-4292, hsa-mir-4518, hsa-mir-6864, hsa-mir-943, hsa-mir-3654, hsa-mir-5091, hsa-mir-3677, hsa-mir-877, hsa-mir-3162, hsa-mir-5090, hsa-mir-499a, hsa-mir-7705, hsa-mir-1248, hsa-mir-638, hsa-mir-126, hsa-mir-6079, hsa-mir-6514,
hsa-mir-6850, hsa-mir-3652, hsa-mir-4506, hsa-mir-5000, hsa-mir-4315-2, hsa-mir-5089, hsa-mir-4676, hsa-mir-6780b, hsa-mir-6816, hsa-mir-3115, hsa-mir-3655, hsa-mir-3136, hsa-mir-548aw, hsa-mir-4721, hsa-mir-3142, hsa-mir-940, hsa-mir-6803, hsa-mir-1273d, hsa-mir-1291, hsa-mir-583, hsa-mir-5585, hsa-mir-320a, hsa-mir-3157, hsa-mir-4485, hsa-mir-6831,
hsa-mir-6862-1, hsa-mir-6859-3, hsa-mir-6769a, hsa-mir-21, hsa-mir-6755, hsa-mir-1288, hsa-mir-6786, hsa-mir-4646, hsa-mir-4479, hsa-mir-921, hsa-mir-3064, hsa-mir-6776, hsa-mir-4666a, hsa-mir-6878, hsa-mir-1306, hsa-mir-6766, hsa-mir-4642, hsa-mir-4720, hsa-mir-6865, hsa-mir-1539, hsa-mir-142
